# Astrocyte, Cerebrospinal fluid

Organism: Homo sapiens
Source: CellMarker 2.0
Tissue: Cerebrospinal fluid
Condition: normal

Marker genes (6):
- ALDH1L1 (aldehyde dehydrogenase 1 family member L1): experiment (PMID 31805958)
- GFAP (glial fibrillary acidic protein): experiment (PMID 31805958)
- GLUL (glutamate-ammonia ligase): experiment (PMID 31805958)
- PEA15 (proliferation and apoptosis adaptor protein 15): experiment (PMID 31805958)
- S100B (S100 calcium binding protein B): experiment (PMID 31805958)
- SLC1A3 (solute carrier family 1 member 3): experiment (PMID 31805958)

Cell Ontology: CL:0000127
Papers: Proteomic analysis of cerebrospinal fluid extracellular vesicles reveals synaptic injury, inflammation, and stress response markers in HIV patients with cognitive impairment. Journal of neuroinflammation 2019 (PMID 31805958)
